Transcription factor: HNF4G (hepatocyte nuclear factor 4 gamma)
Species: Homo sapiens
Database: ChEA3, Enrichr query co-occurrence library
Content: the 300 genes that most often appear with the factor in gene lists submitted for enrichment analysis

Co-occurring genes (298):
PTP4A3, VSIG2, AURKB, HNF4A, NCOA3, BHLHE40, PPARGC1A, EGR1, FOXA1, PAEP, CHEK2, VIL1, FMO4, DPP4, KLF4, HOOK2, EHF, KLF5, SGK3, MYB, FOS, PPARG, PRKCSH, THRB, CXCL10,
DLEC1, NR1H4, MYC, MELTF, DDC, MME, TSPAN8, EFNA2, ARHGAP42, HOOK1, ATF3, SERPINB8, MECOM, MAF, CYP21A2, SLC4A4, MUC13, SLC7A11, NR3C2, ESRRG, JUN, PCDHB16, LRIG1, MAFB, HMGCS2,
PLA2G4A, PROX1, CPA4, CDH17, LGALS12, EPHA7, CADPS2, ITGA2, TMPRSS2, EPCAM, FOXA2, PRDM1, FZR1, NFIA, OLFM4, SNTB1, ALDH1A1, ETV1, PXDN, SOX9, FERMT1, ESR1, PMEL, NFIB, ETS1,
DSC3, ELF3, RGS18, COBL, PLPPR3, LMO7, LAMC2, IRF1, SCIN, NR5A2, SLC40A1, PLS1, IGFBP3, SGK1, GDF15, GATA3, NDRG1, ABCC2, TRPS1, SEMA6A, PCDH7, APOB, BMP2, AGR2, FGFR2,
PLOD2, DSP, FOSL1, SLC5A1, TMEM45B, ERBB3, ADH7, TINAGL1, NT5E, VDR, ROBO1, CEBPD, LPAR1, NR2F2, SULT1C4, TCF7L2, TNFSF10, TOX, HPGD, NCKAP5, DPYSL2, FRK, EFNA5, TOX3, ITGB8,
DPYD, ABCG2, ANPEP, NR4A2, GBP3, TFAP2A, S100G, HSD17B2, ANK3, SLC1A1, DDR2, CUBN, MMP16, HHAT, BCHE, FOXP2, PDK4, RORA, ABCB1, PCSK5, SOX5, MEP1A, IQGAP2, NR5A1, SMAD3,
SATB2, LAMB3, FOXA3, HKDC1, MEIS2, THBS1, PCK1, FOXQ1, DACH1, SOX6, INPP4B, HDAC9, MEF2C, EPHA3, CA2, PKN1, FGFR1, EGFR, SELENOP, CHD6, PTPRD, FZD9, TNFAIP3, NR2F1, PSAT1,
EDIL3, EPHA4, FLRT3, POF1B, PPARA, BTG2, SORBS2, MMP7, EGLN3, KCNQ5, CFTR, PIK3R1, SLC44A4, CDX2, CREB5, EPHX2, RUNX1, COL3A1, MITF, EGR2, CCN2, SLC27A2, PSMA7, KHSRP, SNAI2,
COL5A2, STAT1, ABCA1, TNC, SEMA3A, BCL11A, MT-TP, ADGRL2, EFNB2, ISL1, SOAT2, DSG2, CDKN1A, PDPK1, GRHL2, ATP8B1, ACSL5, P2RY1, PITX2, TBX3, SPINK1, NR3C1, CDH19, GLI2, SLC3A1,
LEF1, GPR37, BIRC3, MAOA, GATD3, RUNX2, ANXA1, PAPSS2, PTGS2, TMC5, GCNT3, XK, ATP10B, KRT19, FBP1, BCL6, PBX1, ATP1B1, LGR4, ENPEP, IL7, CD36, RBM47, CEACAM1, CCND1,
CDH6, MATN2, JUNB, FN1, RGS2, ZFHX4, CDKN2B, ANXA3, LGALS13, CLIC6, TLE4, KLF12, ST8SIA4, GALNT3, UGT2A3, USH1C, GLI3, ROBO2, SLC2A2, GJA1, FANCA, LRP1B, PIGU, TRIM2, RASEF,
AKR1B1, CELSR1, NR1I2, TFAP2C, PDGFB, COL12A1, ZBTB20, MYO7B, BMPR1B, PAG1, TENT5C, MOCOS, FOSL2, MET, AOC1, TRPM2, A1CF, CTSS, RUNX1T1, SLIT2, MGST1, EDN1, LRP2
